DLG1
Homo sapiens, Harmonizome dataset Pathway Commons Protein-Protein Interactions

discs, large homolog 1 (Drosophila). This gene encodes a multi-domain scaffolding protein that is required for normal development. This protein may have a role in septate junction formation, signal transduction, cell proliferation, synaptogenesis and lymphocyte activation. Several alternatively spliced transcript variants encoding different isoforms have been described for this gene, but the full-length nature of some of the variants is not known. [provided by RefSeq, Feb 2011] (NCBI Entrez Gene Database, 1739)

Link: http://www.ncbi.nlm.nih.gov/gene/1739
Set type: interacting protein
Association: protein-protein associations from low-throughput or high-throughput protein-protein interaction data
Measurement: association by data aggregation

Genes (146):
- UIMC1 (ubiquitin interaction motif containing 1)
- PALS1 (protein associated with LIN7 1, MAGUK p55 family member)
- FZD4 (frizzled class receptor 4)
- ACTN2 (actinin alpha 2)
- MRPS34 (mitochondrial ribosomal protein S34)
- WNT3A (Wnt family member 3A)
- CTNNA1 (catenin alpha 1)
- DLGAP4 (DLG associated protein 4)
- NF2 (NF2, moesin-ezrin-radixin like (MERLIN) tumor suppressor)
- KCNA5 (potassium voltage-gated channel subfamily A member 5)
- KCNJ2 (potassium inwardly rectifying channel subfamily J member 2)
- KCNA4 (potassium voltage-gated channel subfamily A member 4)
- GRIN2B (glutamate ionotropic receptor NMDA type subunit 2B)
- DLGAP2 (DLG associated protein 2)
- MAP1A (microtubule associated protein 1A)
- NIN (ninein)
- FOXK1 (forkhead box K1)
- KCNJ10 (potassium inwardly rectifying channel subfamily J member 10)
- CAMK2D (calcium/calmodulin dependent protein kinase II delta)
- SCRIB (scribble planar cell polarity protein)
- CTNNB1 (catenin beta 1)
- PRKCZ (protein kinase C zeta)
- KCNJ4 (potassium inwardly rectifying channel subfamily J member 4)
- AXIN1 (axin 1)
- MYO6 (myosin VI)
- GRIN2A (glutamate ionotropic receptor NMDA type subunit 2A)
- KCNJ6 (potassium inwardly rectifying channel subfamily J member 6)
- CASK (calcium/calmodulin dependent serine protein kinase)
- ADGRA3 (adhesion G protein-coupled receptor A3)
- CSNK1E (casein kinase 1 epsilon)
- PTEN (phosphatase and tensin homolog)
- FOXK2 (forkhead box K2)
- LCK (LCK proto-oncogene, Src family tyrosine kinase)
- LRRC1 (leucine rich repeat containing 1)
- ATP2B2 (ATPase plasma membrane Ca2+ transporting 2)
- ASAP1 (ArfGAP with SH3 domain, ankyrin repeat and PH domain 1)
- DMD (dystrophin)
- APC (APC regulator of Wnt signaling pathway)
- AMOT (angiomotin)
- KHDRBS1 (KH RNA binding domain containing, signal transduction associated 1)
- DLG3 (discs large MAGUK scaffold protein 3)
- AXIN2 (axin 2)
- PXDC1 (PX domain containing 1)
- ANO9 (anoctamin 9)
- TJAP1 (tight junction associated protein 1)
- CDK2 (cyclin dependent kinase 2)
- UTRN (utrophin)
- LONP2 (lon peptidase 2, peroxisomal)
- MAPK12 (mitogen-activated protein kinase 12)
- SLC20A1 (solute carrier family 20 member 1)
- CDK1 (cyclin dependent kinase 1)
- GDA (guanine deaminase)
- JUP (junction plakoglobin)
- EPB41 (erythrocyte membrane protein band 4.1)
- SCLT1 (sodium channel and clathrin linker 1)
- CNKSR2 (connector enhancer of kinase suppressor of Ras 2)
- PPP2CA (protein phosphatase 2 catalytic subunit alpha)
- GRIK2 (glutamate ionotropic receptor kainate type subunit 2)
- ADGRA2 (adhesion G protein-coupled receptor A2)
- CDH1 (cadherin 1)
- AKAP5 (A-kinase anchoring protein 5)
- MPDZ (multiple PDZ domain crumbs cell polarity complex component)
- USP9X (ubiquitin specific peptidase 9 X-linked)
- GUCY1A2 (guanylate cyclase 1 soluble subunit alpha 2)
- CADM1 (cell adhesion molecule 1)
- ACTA1 (actin alpha 1, skeletal muscle)
- MAP3K3 (mitogen-activated protein kinase kinase kinase 3)
- CAMK2A (calcium/calmodulin dependent protein kinase II alpha)
- PHF6 (PHD finger protein 6)
- CSNK1A1 (casein kinase 1 alpha 1)
- PSMD6 (proteasome 26S subunit, non-ATPase 6)
- MAP2K2 (mitogen-activated protein kinase kinase 2)
- DLG4 (discs large MAGUK scaffold protein 4)
- CACNG2 (calcium voltage-gated channel auxiliary subunit gamma 2)
- MAPK7 (mitogen-activated protein kinase 7)
- GRIA1 (glutamate ionotropic receptor AMPA type subunit 1)
- SNX27 (sorting nexin 27)
- PBK (PDZ binding kinase)
- PIK3CA (phosphatidylinositol-4,5-bisphosphate 3-kinase catalytic subunit alpha)
- CAMK2G (calcium/calmodulin dependent protein kinase II gamma)
- EZR (ezrin)
- ZNF318 (zinc finger protein 318)
- MAP3K1 (mitogen-activated protein kinase kinase kinase 1)
- BCR (BCR activator of RhoGEF and GTPase)
- GNG13 (G protein subunit gamma 13)
- DLG2 (discs large MAGUK scaffold protein 2)
- CRIPT (CXXC repeat containing interactor of PDZ3 domain)
- KCNA1 (potassium voltage-gated channel subfamily A member 1)
- CYSLTR2 (cysteinyl leukotriene receptor 2)
- SNTB2 (syntrophin beta 2)
- SCN4A (sodium voltage-gated channel alpha subunit 4)
- BEGAIN (brain enriched guanylate kinase associated)
- NEDD4L (NEDD4 like E3 ubiquitin protein ligase)
- NET1 (neuroepithelial cell transforming 1)
- KCNJ12 (potassium inwardly rectifying channel subfamily J member 12)
- APBA1 (amyloid beta precursor protein binding family A member 1)
- TANC1 (tetratricopeptide repeat, ankyrin repeat and coiled-coil containing 1)
- ADAM17 (ADAM metallopeptidase domain 17)
- KIF13B (kinesin family member 13B)
- BAG3 (BAG cochaperone 3)
- CAMK2B (calcium/calmodulin dependent protein kinase II beta)
- WAS (WASP actin nucleation promoting factor)
- STX4 (syntaxin 4)
- ADRB1 (adrenoceptor beta 1)
- FZD7 (frizzled class receptor 7)
- PIP4K2B (phosphatidylinositol-5-phosphate 4-kinase type 2 beta)
- GUCY1B1 (guanylate cyclase 1 soluble subunit beta 1)
- PALS2 (protein associated with LIN7 2, MAGUK p55 family member)
- PARD6A (par-6 family cell polarity regulator alpha)
- GLS2 (glutaminase 2)
- SCN5A (sodium voltage-gated channel alpha subunit 5)
- YTHDC2 (YTH N6-methyladenosine RNA binding protein C2)
- PSMD2 (proteasome 26S subunit ubiquitin receptor, non-ATPase 2)
- UBC (ubiquitin C)
- KCNA2 (potassium voltage-gated channel subfamily A member 2)
- DLGAP3 (DLG associated protein 3)
- CALM1 (calmodulin 1)
- LIN7A (lin-7 cell polarity scaffold A)
- MPP2 (MAGUK p55 scaffold protein 2)
- DYNLL2 (dynein light chain LC8-type 2)
- SEMA4C (semaphorin 4C)
- MPP7 (MAGUK p55 scaffold protein 7)
- PRKN (parkin RBR E3 ubiquitin protein ligase)
- PAX6 (paired box 6)
- UBE3A (ubiquitin protein ligase E3A)
- DYNLL1 (dynein light chain LC8-type 1)
- DLGAP1 (DLG associated protein 1)
- PIK3R1 (phosphoinositide-3-kinase regulatory subunit 1)
- LRP2 (LDL receptor related protein 2)
- AMER1 (APC membrane recruitment protein 1)
- ADGRB1 (adhesion G protein-coupled receptor B1)
- KIF1B (kinesin family member 1B)
- KCNA3 (potassium voltage-gated channel subfamily A member 3)
- YAP1 (Yes1 associated transcriptional regulator)
- CTNND1 (catenin delta 1)
- ERBB4 (erb-b2 receptor tyrosine kinase 4)
- LIN7C (lin-7 cell polarity scaffold C)
- RANBP2 (RAN binding protein 2)
- AMOTL1 (angiomotin like 1)
- EPB41L2 (erythrocyte membrane protein band 4.1 like 2)
- KCNAB1 (potassium voltage-gated channel subfamily A regulatory beta subunit 1)
- MARCHF2 (membrane associated ring-CH-type finger 2)
- BTRC (beta-transducin repeat containing E3 ubiquitin protein ligase)
- ATP2B4 (ATPase plasma membrane Ca2+ transporting 4)
- PATJ (PATJ crumbs cell polarity complex component)
- KCNC1 (potassium voltage-gated channel subfamily C member 1)
